sperm fibrous sheath (GO:0035686)
Homo sapiens, miEAA, GO Annotations indirect mature

microRNAs (47):
hsa-miR-6072, hsa-miR-3620-5p, hsa-miR-1238-3p, hsa-miR-670-3p, hsa-miR-222-3p, hsa-miR-422a, hsa-miR-370-3p, hsa-miR-4674, hsa-miR-7152-5p, hsa-miR-5003-3p, hsa-miR-378e, hsa-miR-6893-3p, hsa-miR-660-3p, hsa-miR-548s, hsa-miR-4638-3p, hsa-miR-124-3p, hsa-miR-221-3p, hsa-miR-1587, hsa-miR-6891-3p, hsa-miR-378f, hsa-miR-3935, hsa-miR-5196-3p, hsa-miR-1298-3p, hsa-miR-335-5p, hsa-miR-5193,
hsa-miR-4793-5p, hsa-miR-6870-3p, hsa-miR-378c, hsa-miR-3190-5p, hsa-miR-4535, hsa-miR-148b-3p, hsa-miR-3126-3p, hsa-miR-6861-3p, hsa-miR-3926, hsa-miR-3171, hsa-miR-378h, hsa-miR-3668, hsa-miR-492, hsa-miR-1-3p, hsa-miR-376a-2-5p, hsa-miR-3074-5p, hsa-miR-3154, hsa-miR-378i, hsa-miR-378d, hsa-miR-378a-3p, hsa-miR-378b, hsa-miR-659-5p
